Organism: Rattus norvegicus
Source: miRDB v6.0
Method: targets predicted by MirTarget, scored from 50 to 100; a score above 80 is most likely real

Predicted targets, score 80 to 90 (49):
- Pom121l2 (POM121 transmembrane nucleoporin-like 2)
- Nexmif (neurite extension and migration factor)
- St6galnac2 (ST6 N-acetylgalactosaminide alpha-2,6-sialyltransferase 2)
- Ncald (neurocalcin delta)
- Kcnh1 (potassium voltage-gated channel subfamily H member 1)
- Gmfb (glia maturation factor, beta)
- Nlgn1 (neuroligin 1)
- Sftpa1 (surfactant protein A1)
- Aqp4 (aquaporin 4)
- Doxl1 (diamine oxidase-like protein 1)
- Tmem237 (transmembrane protein 237)
- Sec16b (SEC16 homolog B, endoplasmic reticulum export factor)
- Sec14l3 (SEC14-like lipid binding 3)
- Pth (parathyroid hormone)
- Zbtb2 (zinc finger and BTB domain containing 2)
- Ube2l3 (ubiquitin-conjugating enzyme E2L 3)
- Enthd1 (ENTH domain containing 1)
- Klhl20 (kelch-like family member 20)
- Cyrib (CYFIP related Rac1 interactor B)
- Med12l (mediator complex subunit 12L)
- Brpf1 (bromodomain and PHD finger containing, 1)
- E2f1 (E2F transcription factor 1)
- Tmem168 (transmembrane protein 168)
- Rab9b (RAB9B, member RAS oncogene family)
- Scn2a (sodium voltage-gated channel alpha subunit 2)
- Mycn (MYCN proto-oncogene, bHLH transcription factor)
- Dipk1a (divergent protein kinase domain 1A)
- Ctf1 (cardiotrophin 1)
- Slc24a2 (solute carrier family 24 member 2)
- Lrp4 (LDL receptor related protein 4)
- Elovl4 (ELOVL fatty acid elongase 4)
- Zfp281 (zinc finger protein 281)
- Abcf3 (ATP binding cassette subfamily F member 3)
- Tmem68 (transmembrane protein 68)
- Serpinb5 (serpin family B member 5)
- Ppme1 (protein phosphatase methylesterase 1)
- Erp44 (endoplasmic reticulum protein 44)
- Arfip2 (ARF interacting protein 2)
- Adgre5 (adhesion G protein-coupled receptor E5)
- Fzd7 (frizzled class receptor 7)
- Cgnl1 (cingulin-like 1)
- Map1b (microtubule-associated protein 1B)
- Med24 (mediator complex subunit 24)
- Eif3a (eukaryotic translation initiation factor 3, subunit A)
- Epm2aip1 (EPM2A interacting protein 1)
- Ctdspl (CTD small phosphatase like)
- Elmo2 (engulfment and cell motility 2)
- Gabra1 (gamma-aminobutyric acid type A receptor subunit alpha 1)
- Epha5 (EPH receptor A5)

Predicted targets, score 90 to 100 (19):
- Itga6 (integrin subunit alpha 6)
- Sult1c2 (sulfotransferase family 1C member 2)
- Stam (signal transducing adaptor molecule)
- Snx27 (sorting nexin 27)
- Aff4 (ALF transcription elongation factor 4)
- Ccng1 (cyclin G1)
- Gopc (golgi associated PDZ and coiled-coil motif containing)
- Plpp3 (phospholipid phosphatase 3)
- Cdk13 (cyclin-dependent kinase 13)
- Ap1ar (adaptor-related protein complex 1 associated regulatory protein)
- Il13ra1 (interleukin 13 receptor subunit alpha 1)
- Emc4 (ER membrane protein complex subunit 4)
- Ifi47 (interferon gamma inducible protein 47)
- Pla2g5 (phospholipase A2, group V)
- Gpr158 (G protein-coupled receptor 158)
- Gria3 (glutamate ionotropic receptor AMPA type subunit 3)
- Ptpdc1 (protein tyrosine phosphatase domain containing 1)
- Dazl (deleted in azoospermia-like)
- Tmem212 (transmembrane protein 212)

microRNA: rno-miR-488-3p
